abdominal 2 segment border muscle cell
Drosophila melanogaster, FlyBase phenotype annotations (phenotypic class, or the anatomical structure affected)

Any muscle cell (FBbt:00005074) that is part of some abdominal 2 segment border muscle (FBbt:00058533).

Identifier: FBbt:00000716
Synonyms: A2 SBM cell
Parent terms: is a A1-7 segment border muscle cell; is a abdominal 2 lateral transverse muscle cell; part of abdominal 2 segment border muscle

Genes whose perturbation gives this phenotype (5):
- if (inflated): if<B4> PMID:8026331
- insc (inscuteable): insc<3> PMID:9347916
- mys (myospheroid): mys<11> PMID:8026331
- numb (numb): numb<1> PMID:9428422
- Tig (Tiggrin): Tig<x> PMID:9521906
